dopamine uptake
Homo sapiens, Harmonizome dataset GO Biological Process Annotations 2023

The directed movement of dopamine into a cell. (Gene Ontology, GO_0090494)

Link: http://amigo.geneontology.org/amigo/term/GO_0090494
Set type: biological process
Association: gene-biological process associations from curated gene annotations
Measurement: association by literature curation

Genes (8):
MAPK15, SLC22A1, SLC22A2, SLC22A3, SLC29A4, SLC6A2, SLC6A3, SNCA
